Organism: Homo sapiens
Source: Harmonizome dataset GO Biological Process Annotations 2025
Set type: biological process
Association: gene-biological process associations from curated gene annotations
Measurement: association by literature curation

Genes (10):
- ADCY1 (adenylate cyclase 1)
- ADCY2 (adenylate cyclase 2)
- ADCY5 (adenylate cyclase 5)
- ADCY6 (adenylate cyclase 6)
- ADCY8 (adenylate cyclase 8)
- AHR (aryl hydrocarbon receptor)
- CFTR (CF transmembrane conductance regulator)
- CREB1 (cAMP responsive element binding protein 1)
- GNAI1 (G protein subunit alpha i1)
- SLC5A5 (solute carrier family 5 member 5)

Gene list: cellular response to forskolin
Link: http://amigo.geneontology.org/amigo/term/GO:1904322
